Transcription factor: GTF2I (general transcription factor IIi)
Species: Homo sapiens
Database: ChEA3 tissue library, brain
Content: genes co-expressed with the factor in samples of this tissue

Co-expressed genes (300):
DDX17, PTPRS, PRRC2A, SRRM2, WASH5P, FADS2, DCHS1, NUMA1, CELSR3, PRRC2B, LLGL1, PLCG1, GTF2IP4, TRIO, EEF2, NEO1, TRIM28, AFF4, CACNA1H, DPYSL3, AGRN, TTYH3, PLXNA1, AFDN, UBR4,
BLTP2, LDB1, DYNC1H1, EXOC7, KIF1B, ZNF664, BAG6, RAI1, UBA1, TSSK5P, SREBF2, DBN1, EIF4G2, FASN, CDC42BPB, HNRNPK, CELSR2, PANK3, HNRNPL, IGSF3, EFNA2, CHD3, SLC34A3, LRP1, AP2B1,
LENG8, POLR2A, MAZ, KDM5C, GOLGA2P7, STRN4, SPTAN1, FSCN1, CACNG4, GSK3B, VANGL2, KMT2D, PLXNB2, DDR1, GANAB, NOTCH1, KIF21B, SPAG9, PLXNB1, ARHGAP35, ADAMTS10, NES, SRCAP, WDR6, FAT1,
U2AF2, CCAR2, TNRC18, HECTD4, ACACA, INTS1, TMEM132A, CTNND1, GNB1, G3BP2, APC2, B4GALNT4, CNOT12, WDR82, OBSCN, CICP14, NCAM1, ZSWIM8, PBX2, IGLON5, AKT1, ARHGAP21, MPRIP, WDFY3, PRKCSH,
UBQLN1, SEC16A, HUWE1, IPO7, GPC2, SUGP2, SYNGAP1, MCL1, ARHGAP33, CNTFR, CELF3, TRRAP, AKAP8L, NLGN2, MTCL2, CHD4, CDH24, MAP4K4, TUBB3, SDC3, IFT140, PLPPR3, RERE, MEGF8, DOT1L,
PKD1P1, HNRNPUL2-BSCL2, CTNNB1, CREBZF, DCLK2, SNRNP70, NDST1, SELENON, CSDE1, MED12, DPYSL5, MYO9B, TAOK2, HTT, CEP170, INPPL1, SEMA6C, MICAL1, PRR12, SGSM2, KIF5C, CANX, FLNA, RGMB, ISY1-RAB43,
ZMIZ1, NF1, SEPTIN9, SLC35E2B, L1CAM, MAGED4, WNK1, TMTC2, TENM3, SCARB2, KIDINS220, SBF1, MAGED4B, GPSM1, RP11-958N24.1, NR2C2, AL034550.1, CARM1, DMPK, MMP15, ZBTB12, ZKSCAN8, FAM168A, ARHGEF12, FBN3,
CLASP2, OBSL1, PTPRD, SCRN1, ATRN, SLC9A3, RAPGEF1, USP5, CCNL2, ZC3H7B, GNG2, GPR107, MGAT5, EIF4G1, ACIN1, TCF20, SULF2, NEURL4, NOP9, PICALM, AFAP1, SF3A2, MATCAP1, ADCY6, HNRNPU,
TRIP12, ARHGEF2, PHF2, SEC61A1, PTK7, PLEC, SFPQ, STX16-NPEPL1, SF1, RAVER1, GBF1, ADD1, ATXN2L, KDM3B, NUTM2D, SMARCC2, H1-0, AC138035.3, FBXL19, SEPTIN3, TUBB2B, HERC2, TMEM259, DYNC1LI2, CRACD,
CLIP2, MIB1, ATP2A2, CPSF1, SCN3A, CCDC78, NFE2L1, CUL9, GIGYF1, PIP4K2B, MTA2, MAPK8, MSI2, C1QTNF3-AMACR, LIFR, ZNF512B, TNPO1, FAM168B, RP11-1212A22.1, PCBP4, NAV2, SHC2, MAST2, GPRIN1, C15orf62,
INTS3, CRMP1, CIC, SIPA1L2, BCR, PTPN11, GMIP, CHD8, NYNRIN, SRSF1, ITGAV, DDX39B, SMG1, GPC1, ANAPC2, SLC25A29, RBFOX2, IGF2R, TET3, ILF3, ANO8, CALR, TCAF1, KIF26A, ZNF316,
PODXL2, EXTL3, SCRIB, CDC50A, INA, KDM6B, EIF4B, ARFGAP1, GNAS, SMG5, HERC1, DAG1, USP9X, PSAP, HDLBP, YWHAQ, SUN1, APLP2, EPB41, PAFAH1B1, MACF1, CMTR1, ACAP3, CLASP1, MGRN1
